Organism: Homo sapiens
Source: GeneSigDB
Tissue: Breast
Study organism: Human
Platform: affy_U133A
Source paper: PMID 18714348, Table21

Genes (21):
CEP55 TNFRSF6B FOXM1 NCAPG AURKA DUSP4 TRIP13 CKS2 TUBG1 ZWILCH RRM2 CDKN3 FGFBP1 EIF4A1 EPHA2 ASPM ODC1 VRK1 ACTN1 ACTB SERPINE2

Signature: Breast_Martin08_22genes
Table 2 ER association of the 22 individual 3D signature genes in three patient datasets (Welch t-test p values with false positive multigene correction).
